Organism: Canis lupus familiaris
Source: Gene Ontology annotations
Aspect: cellular component
Evidence codes: IBA biological aspect of ancestor; IEA electronic annotation

Genes annotated directly (5):
- NSMCE1: part of, IEA; IBA
- NSMCE2: part of, IEA
- NSMCE4A: part of, IEA; IBA
- SMC5 (structural maintenance of chromosomes 5): part of, IBA; IEA
- SMC6 (structural maintenance of chromosomes 6): part of, IEA

GO term: Smc5-Smc6 complex
A conserved complex that contains a heterodimer of SMC proteins (Smc5p and Smc6p, or homologs thereof) and several other proteins, and is involved in DNA repair and maintaining cell cycle arrest following DNA damage. In S. cerevisiae, this is an octameric complex called Mms21-Smc5-Smc6 complex, with at least five of its subunits conserved in fission yeast and humans.
Identifier: GO:0030915
Parent terms: is a SUMO ligase complex; part of condensed chromosome
